Organism: Homo sapiens
Source: ChEA3 tissue library, muscle
Content: genes co-expressed with the factor in samples of this tissue

Co-expressed genes (300):
EXOC7, DVL2, DGCR2, CCDC102A, RBM15B, ATXN7L3, RING1, MTCH1, FKBP8, RETREG2, CPLANE2, TMEM129, COQ8B, PGAP6, ZNF837, TADA3, CHMP1A, RUSF1, ZBTB12, TRAF7, IP6K1, IFT140, LRRC14, PGAP3, TMEM127,
DNAL4, EGLN2, AKT1, DPP7, PIGQ, B3GALT6, CDIPT, FZD2, EHMT2, STRN4, LLGL1, RTL6, PIK3R2, IRF2BPL, FAAP100, TMEM115, CORO1B, MEIS3P1, PSKH1, APH1A, SIX5, ARHGEF17, LAMB2, NRSN2, NCDN,
GPSM1, ZNF512B, MEGF8, TMEM198, PLXNB2, MGAT4B, OPRL1, HMG20B, PHETA1, ZNF446, PHF13, GRN, LRFN4, CLCN7, LZTS2, GIPC1, SSH3, ARAP1, SLC39A7, NAB2, ADCK5, AMDHD2, HACL2, SLC75A1, SPATA2L,
SUPT5H, SRC, PNMA6A, ZNF513, VPS26B, DGKQ, CTDP1, GPR108, SOX12, RIC8A, INTS5, SDF4, TMEM240, ARMCX6, EPHB4, LDB1, NISCH, SYDE1, SLC39A1, SLC35B2, C8orf82, CD2BP2, ARHGAP1, SKIC2, ST3GAL4,
MCRIP1, CPSF1, WDR6, PHF23, CYTH2, SLC38A10, PFKL, NUCB1, NSMF, SLC39A13, TRIP6, ZC3H7B, SLC25A6, PTDSS2, SNX12, CANT1, SCAP, EFEMP2, ARHGAP23, PNMA8B, GPR137, DBN1, SNX17, NELFE, PPP2R1A,
ROR2, PTMS, LEMD2, DCTN1, CBX8, PRKAR1B, B3GNT8, DOLK, PACS1, RHBDL1, PYGO2, TMEM98, TSC22D4, C9orf50, CBX4, FBH1, CD81, SLC4A2, AGRN, TM6SF2, SMIM1, BLOC1S4, TAOK2, HYAL2, GJD3,
PLXNB1, ERF, PLD3, TRIOBP, FGD1, PCED1A, TPGS1, DXO, ABHD12, USP5, CSK, SLC66A1, HIRA, CAPN1, STX5, CD151, HPS1, CDK9, TP53I13, NAT14, MARVELD1, PHLDA3, TMEM259, METRNL, CBX6,
PRXL2B, SEPTIN8, TRPC4AP, B3GALT4, RP11-216L13.17, LRRC41, CNP, GORASP1, GNA12, FZR1, RHBDD2, GRINA, KIF7, SPATA20, WFS1, EPS8L2, GNAI2, RBCK1, IQCE, ZNF428, COPE, B3GNT9, OTUD5, RHOT2, ZNF48,
MXD4, AIP, PCNX3, YIPF3, EEIG1, KIFC2, RAB35, RPUSD1, TSPAN9, VAT1, PCSK4, PRMT6, PKN1, APC2, TARBP2, AP2M1, UNC119, SLC26A11, ACP2, LZTR1, PPP6R1, STX10, CLSTN1, ORAI3, TUBG2,
TPRN, AP2A1, TCF25, BSG, TGFB1I1, SGSH, TBX2, BAX, HNRNPA0, MEIS3P2, VPS18, DNAJC5, ZNF775, LRRC75B, TPD52L2, MED29, GUK1, ILK, TEAD2, RTL5, MROH6, OGFR, SCARF2, APBB1, TNRC18,
EMILIN1, MAPK7, DVL3, SSBP4, CCDC71, SLC35H1, CACFD1, KCTD17, VPS37D, USP35, FBXL19, ZNF815P, EID2, PPP1R26, ZNF219, SENP3, SLC25A39, RTL8C, SAMD10, WIZ, LMF1, CPNE1, CHPF2, FLOT2, GIT1,
EVA1B, SH3BP4, NECTIN2, TEAD3, RAB34, CNOT12, CERK, MED22, ARSA, STK36, DDAH2, YKT6, DMWD, RNH1, JMJD4, OSBPL5, NFATC4, ARMCX2, TSEN34, FDXR, CFAP410, MLF2, STK11IP, C6orf89, PI4K2A

Transcription factor: ZBTB22 (zinc finger and BTB domain containing 22)
